Disease: congenital disorder of glycosylation type IId
Species: Caenorhabditis elegans
Database: Alliance of Genome Resources disease annotations
Description: A congenital disorder of glycosylation type II that has material basis in an autosomal recessive mutation of the B4GALT1 gene on chromosome 9p21.1.
Identifier: DOID:0070256
Synonyms: B4GALT1-CONGENITAL DISORDER OF GLYCOSYLATION; B4GALT1-RELATED CONDITION; CDG2D; CDG IID; CDGIID; congenital disorder of glycosylation type 2D
Parent terms: is a congenital disorder of glycosylation type II; is a autosomal recessive disease
Evidence codes: IEA electronic annotation

Associated genes (1):
- bre-4 (Beta-1,4-N-acetylgalactosaminyltransferase bre-4): implicated via orthology, IEA based on B4GALT1 (Hsa)
